Organism: Homo sapiens
Source: DisGeNET, all sources
Class: Laboratory Procedure

Score 0.1 to 0.3 (681):
ABL1, ABO, ACVRL1, ADCY5, JAG1, AKT1, ALDH2, ALOX5, AMPD3, APOC1P1, APOH, ARNT, ARVCF, ATF3, RERE, ATP1A1, ATP1A2, ATP1A4, ATP2B4, BCL2, BCL9, BMPR1A, KLF5, TSPO, CANX,
CASP8, RUNX2, RUNX1, RUNX3, CCND3, CD1E, CD5L, MS4A3, CD33, ADGRE5, LRBA, CDH12, CDK6, CDKN1A, CDKN2A, CDSN, ACKR2, COL1A1, COL4A1, COL4A2, CPM, CPS1, CSF1, CSF3, CSF3R,
CX3CR1, CYP2D8P, CYP8B1, CYP21A2, DACH1, DARS1, DDX6, DMXL1, DNMT3A, DPP4, DYRK1A, E2F2, EGF, ENSA, EYA4, ERG, ETS1, PTK2B, FAP, FCER1A, FCER1G, FER, FES, FKBP5, FLNB,
FLT3, FNTB, FOSL2, ACKR1, GABBR1, GC, GCKR, GCNT2, GGT5, GLG1, ARHGAP35, CXCL2, GSK3B, GTF2A1, GUCY1A1, HBB, HTT, HFE, HLA-A, HLA-B, HLA-C, HLA-DPB1, HLX, HNF4A, HNRNPK,
HOXA3, HOXC6, HSF2, NDST1, HTR4, IFI16, IGF1R, IGFBP4, IL1RN, IL2RA, IL6R, IL7, IL7R, CXCR2, IRF4, ITGA4, ITGAL, ITPK1, JAK1, JAK2, KCND3, KCNJ10, KCNN4, TNPO1, LAMA3,
LCT, LEPR, LIPA, LIPC, FADS1, LMNA, LSAMP, LTA, LTBR, LY75, LYN, LYZ, MARK3, MAX, MBNL1, MDM2, MEF2D, MAP3K5, MIA2, MITF, MPO, MSRA, MXI1, MYB, MYL2,
MYO1C, NAP1L4, NBL1, NCK1, DRG1, NFATC3, NFIB, NFIC, NFKB1, NFKBIA, NFYA, NINJ2, NOTCH2, NOTCH4, NPAS2, NPC1, NTRK1, DDR2, PAK2, PAM, PDE3A, PEPD, PFKFB2, PHB1, PIK3CD,
PKD1, PLAUR, PLCG2, PLEK, PML, POLR2B, PRKCE, MAPK4, MAP2K2, PRSS3, PSMD3, PTCH1, PTEN, PTMA, PTPN11, PTPRC, PTPRN, PVR, PVT1, RAB5C, RAD51B, RAP1A, RASA2, RBBP8, RBMS1,
RIT1, RNF2, RPN1, RREB1, ATXN1, ATXN2, CXCL6, CXCL12, SHC1, SLC2A1, SLC22A4, SLC22A5, SIGLEC1, SPTA1, SPTBN1, SRPK2, SSBP1, SSR1, DENND2B, SUPT5H, TAL1, TBXAS1, HNF1A, TFR2, TNXB,
TP53, TPM2, TRAF1, TRHR, TULP3, UBE2I, USF1, VLDLR, ZBTB16, DAP3, SLMAP, USP7, ST8SIA4, TFEB, SSPN, HMGA2, NRIP1, ARID1A, GFI1B, TPST1, PIK3R3, SKAP1, TNFRSF10C, CD84, KAT2B,
ALDH1A2, WHR1, MBD2, AP3D1, PSTPIP1, DNAJA3, USP8, TSPOAP1, ZNF235, NREP, FADS2, AIM2, MAP4K4, IL27RA, ATG5, PIGL, ADAMTS4, GABBR2, NR1D1, CREB5, MICAL2, ZNF516, FAM53B, NOS1AP, DOCK4,
HDAC9, USP34, ACAP1, PCLAF, CTIF, ARHGEF11, DNAJC6, FARP2, RABGAP1L, TMCC2, DGCR2, AKT3, SH2B3, SAE1, ABCC5, ARPC2, SGK2, TRAP1, UBE4B, DLEU1, SIRPB1, PCGF3, DLC1, YAP1, UBE2E3,
MIR9-1HG, CAP1, VAT1, CARM1, IFITM2, TGOLN2, CD226, TNFSF13B, SLC12A7, RAI1, HBS1L, SDCCAG8, CPSF4, ATF7, RBPMS, WWP2, CIT, TBC1D8, IKZF3, IKZF2, RASA3, ANKRD26, FNDC3A, NLGN1, UBOX5,
ZNF365, DENND3, ARHGEF15, SBNO2, ATF6, LIMCH1, RAB21, KDM4B, SETD1B, SWAP70, ZNF423, ARHGAP26, KIF1B, PLXND1, MAST2, SLC35D1, DIP2A, PMPCA, JMJD6, XPO6, TBC1D1, TBC1D12, PLCB1, ASTN2, SMG6,
CUX2, DNAJC13, TTC28, DOCK9, SIK3, ZFPM2, CBX7, MORC3, STX12, KCNE4, IL17RA, BCL2L13, CFAP45, BRI3, TNFAIP8, TRIM58, OLFML2B, PNKD, PTCD1, AUTS2, GPSM1, CCDC9, CCDC69, PTPN22, OR10J1,
KCNH5, BBS9, TMEM121B, CECR2, SETD2, C11orf21, PKN3, ANAPC4, PDZRN4, SLC25A24, BAZ2B, EHD4, EHD3, MINK1, ITSN2, DEF6, PCA3, NTM, ZBTB7B, TXNDC11, MLXIPL, KLHL5, PLCE1, KLF3, LIMA1,
ETV7, HDAC7, SUFU, ATAD2B, HEATR5B, SMOX, HYDIN, BNC2, AHI1, GON4L, BLTP3A, CASZ1, CDKAL1, C2orf42, SLC9D1, PPP2R3C, BANK1, FBXO34, SPATA6L, CCDC186, GOLPH3L, SBNO1, SETD5, RCBTB1, KIRREL1,
ACOXL, PPP4R1L, YOD1, SOX6, STAB2, OTUB1, DOCK10, CHD7, UGGT2, TRERF1, RNF130, ARHGAP15, ASH1L, BAIAP2L1, TEX15, DNAJC12, NPDC1, ZC3HAV1, SPHK2, SAXO6, OTOR, SMYD2, PRTFDC1, BBX, CDC42SE2,
TULP4, PLXDC1, SPC25, TBC1D14, MICAL3, DOCK6, UNC79, PREX1, HOMEZ, ARHGAP23, GPAM, DENND1A, MEAK7, KIAA1614, MARK4, CADM3, EPS15L1, PLEKHA2, BACH2, PPCDC, FASTKD5, CELF5, THADA, UBE2O, MYO1G,
CDH23, VSIR, SLC39A8, ADGRL4, ERAP2, PDLIM2, ANAPC1, TNS3, IPPK, NIBAN2, LPIN3, KRI1, FTO, RETREG2, FCRL2, DYNC2H1, DHRS12, EFCC1, TREML2, COQ8B, SCD5, SEMA6D, GPR157, MYCT1, CCDC92,
WDR26, PNPLA3, TRAF3IP3, NDFIP1, CMIP, APOL3, TSPAN14, VMP1, DOCK8, FCRL5, FCRL4, NUF2, TLN2, FERMT3, FAM234A, NLRC5, SGIP1, RPAIN, L3MBTL3, FCRLA, ADTRP, ATP1A1-AS1, TOX2, UNK, SSH2,
EXOC3L2, CABLES1, RCSD1, ZNF101, GLCCI1, EFHC1, NLRP3, FMNL2, OSBPL1A, WDR31, FCRL3, NOSTRIN, MED12L, CLRN1-AS1, TADA1, ANTXR2, SFXN2, JAML, SPIC, NOXRED1, MSI2, SPNS2, KRT222, TTC39C, TDRD10,
FCRLB, OR6N1, EMID1, TMEM150A, CNTNAP5, TAF8, LIN54, IL31RA, CCDC26, RIPOR3, CD300LF, DNAH2, TCAM1P, SLFN13, CD300LG, KRT10-AS1, ARK2N, SLC60A1, CCDC12, NEK10, SRP72P2, AMZ1, VPS13B, TTLL11, PRUNE2,
EXD1, ZFPM1, TTC24, TMPRSS6, GLIS3, PSORS1C1, VSTM4, NIBAN3, SPRED2, ARHGAP27, CCDC125, TLCD5, TPCN2, JMJD1C, SLC39A12, CCDC162P, ADGRF5, OARD1, ATXN7L1, BEND7, LINC02052, AKNAD1, RASSF3, MYO1H, HECTD4,
KANSL1, GSDMA, GPRIN3, NSMCE2, RAB37, FFAR4, LINC00299, USP50, PEAR1, STIMATE, LINC-PINT, OR10J7P, VSIG8, LINC01344, LINC01376, EML6, TEX41, DTHD1, CASC15, LINC00336, LINC01624, VLDLR-AS1, CENPP, CATSPER2P1, ETV3L,
MTHFD2L, PALM2AKAP2, GGNBP1, MIR4435-2HG, MIR3936HG, PIK3CD-AS1, PDYN-AS1, KLHL2P1, FHIP1A, MEIS1-AS3, JAZF1-AS1, MIR29B2CHG, LINC01349, SEMA3F-AS1, LINC01160, LINC00484, MSTO2P, YPEL5P1, ZNF316, MIR181A1HG, CADM3-AS1, HOXA-AS3, EDNRB-AS1, LINC00578, LINC01133,
STARD4-AS1, TMEM161B-DT, KRABD1, MAILR, LINC00513, ADAMTS9-AS2, LINC02539, LINC01606, LY75-CD302, ATP5MF-PTCD1, STIMATE-MUSTN1, CHURC1-FNTB, MICOS10-NBL1, ARHGAP19-SLIT1, LINC01993, SCHLAP1, LINC01934, LINC01476, LINC01478, LINC01488, PLA2G4E-AS1, LIPC-AS1, UBE2R2-AS1, LINC02060, ZFPM2-AS1,
LINC01248, CCR5AS, LINC02819, LINC02652, CSRP3-AS1, LINC01863

Disease: White Blood Cell Count procedure
UMLS: C0023508
